Organism: Homo sapiens
Source: DSigDB
Evidence: PubChem bioassay activity

Targets (5):
- AR (androgen receptor): Potency 4.6153 uM; AR Potency (uM) 7.89012 uM
- CYP19A1 (cytochrome P450 family 19 subfamily A member 1): Potency 32.6741 uM
- NFE2L2 (NFE2 like bZIP transcription factor 2): Ratio Potency (uM) 4.42197 uM; Potency 13.6854 uM
- NR1H4 (nuclear receptor subfamily 1 group H member 4)
- TDP1 (tyrosyl-DNA phosphodiesterase 1): Potency 0.2169 uM; Potency 0.2434 uM

Compound: Azoxystrobin
